# PD086138

Organism: Homo sapiens
Source: Probes & Drugs

Targets (6):
- CHRNA2 (cholinergic receptor nicotinic alpha 2 subunit): biochemical pActivity 9.12
- CHRNA3 (cholinergic receptor nicotinic alpha 3 subunit): biochemical pActivity 9.12
- CHRNA4 (cholinergic receptor nicotinic alpha 4 subunit): biochemical pActivity 9.12
- CHRNA7 (cholinergic receptor nicotinic alpha 7 subunit): biochemical pActivity 9.12
- CHRNB2 (cholinergic receptor nicotinic beta 2 subunit): biochemical pActivity 9.12
- CHRNB4 (cholinergic receptor nicotinic beta 4 subunit): biochemical pActivity 9.12
